Gene list: PMC8186667-Table 1.XLSX-miRNA And Their Target Genes-Up-Regulated miRNAs And Their Target Genes
Species: Homo sapiens
Database: Enrichr library Rummagene signatures
Study: PMC8186667
Set type: gene sets mined from supplementary tables of open-access papers
Resource: https://rummagene.com/

Labelled up (106):
- ACKR3 (atypical chemokine receptor 3)
- APPL2 (adaptor protein, phosphotyrosine interacting with PH domain and leucine zipper 2)
- ARRDC3 (arrestin domain containing 3)
- AVPI1 (arginine vasopressin induced 1)
- BHLHE40 (basic helix-loop-helix family member e40)
- BHLHE41 (basic helix-loop-helix family member e41)
- BIRC3 (baculoviral IAP repeat containing 3)
- BTG2 (BTG anti-proliferation factor 2)
- C2CD2 (C2 calcium dependent domain containing 2)
- CARHSP1 (calcium regulated heat stable protein 1)
- CASK (calcium/calmodulin dependent serine protein kinase)
- CD44 (CD44 molecule (IN blood group))
- COL8A2 (collagen type VIII alpha 2 chain)
- CRISPLD2 (cysteine rich secretory protein LCCL domain containing 2)
- CTSC (cathepsin C)
- CUL4B (cullin 4B)
- DDIT4 (DNA damage inducible transcript 4)
- DECR1 (2,4-dienoyl-CoA reductase 1)
- DHCR24 (24-dehydrocholesterol reductase)
- DKC1 (dyskerin pseudouridine synthase 1)
- DKK3 (dickkopf Wnt signaling pathway inhibitor 3)
- DNPH1 (2'-deoxynucleoside 5'-phosphate N-hydrolase 1)
- DUSP16 (dual specificity phosphatase 16)
- DUSP6 (dual specificity phosphatase 6)
- EGLN3 (egl-9 family hypoxia inducible factor 3)
- ELL2 (elongation factor for RNA polymerase II 2)
- EPB41L4B (erythrocyte membrane protein band 4.1 like 4B)
- ERRFI1 (ERBB receptor feedback inhibitor 1)
- FBXO21 (F-box protein 21)
- FJX1 (four-jointed box kinase 1)
- FNIP2 (folliculin interacting protein 2)
- FOSB (FosB proto-oncogene, AP-1 transcription factor subunit)
- GCAT (glycine C-acetyltransferase)
- GDF15 (growth differentiation factor 15)
- GNPDA1 (glucosamine-6-phosphate deaminase 1)
- GPR176 (G protein-coupled receptor 176)
- GRAMD1A (GRAM domain containing 1A)
- GRPEL1 (GrpE like 1, mitochondrial)
- IARS1 (isoleucyl-tRNA synthetase 1)
- ID1 (inhibitor of DNA binding 1)
- ID2 (inhibitor of DNA binding 2)
- ID3 (inhibitor of DNA binding 3)
- IMP3 (IMP U3 small nucleolar ribonucleoprotein 3)
- INSIG2 (insulin induced gene 2)
- JUNB (JunB proto-oncogene, AP-1 transcription factor subunit)
- KCTD12 (potassium channel tetramerization domain containing 12)
- KLHL15 (kelch like family member 15)
- KLHL23 (kelch like family member 23)
- LDHA (lactate dehydrogenase A)
- LRIG1 (leucine rich repeats and immunoglobulin like domains 1)
- LRIG3 (leucine rich repeats and immunoglobulin like domains 3)
- LTA4H (leukotriene A4 hydrolase)
- MAP3K8 (mitogen-activated protein kinase kinase kinase 8)
- MKNK2 (MAPK interacting serine/threonine kinase 2)
- MRPL39 (mitochondrial ribosomal protein L39)
- MRPS26 (mitochondrial ribosomal protein S26)
- MYLIP (myosin regulatory light chain interacting protein)
- NEDD9 (neural precursor cell expressed, developmentally down-regulated 9)
- NFKBIA (NFKB inhibitor alpha)
- NME1 (NME/NM23 nucleoside diphosphate kinase 1)
- NOS2 (nitric oxide synthase 2)
- NPAS2 (neuronal PAS domain protein 2)
- NR1D1 (nuclear receptor subfamily 1 group D member 1)
- NR4A2 (nuclear receptor subfamily 4 group A member 2)
- PCSK6 (proprotein convertase subtilisin/kexin type 6)
- PDXK (pyridoxal kinase)
- PEX5L (peroxisomal biogenesis factor 5 like)
- PIK3C2B (phosphatidylinositol-4-phosphate 3-kinase catalytic subunit type 2 beta)
- PITPNA (phosphatidylinositol transfer protein alpha)
- PNRC1 (proline rich nuclear receptor coactivator 1)
- POFUT4 (protein O-fucosyltransferase 4)
- PPA1 (inorganic pyrophosphatase 1)
- PRDX6 (peroxiredoxin 6)
- RAB20 (RAB20, member RAS oncogene family)
- RANBP6 (RAN binding protein 6)
- S1PR1 (sphingosine-1-phosphate receptor 1)
- SDC2 (syndecan 2)
- SDF2L1 (stromal cell derived factor 2 like 1)
- SERPINB9 (serpin family B member 9)
- SERPINE1 (serpin family E member 1)
- SHCBP1 (SHC binding and spindle associated 1)
- SIK1 (salt inducible kinase 1)
- SKIL (SKI like proto-oncogene)
- SLC20A1 (solute carrier family 20 member 1)
- SLC2A14 (solute carrier family 2 member 14)
- SLC2A3 (solute carrier family 2 member 3)
- SLC6A6 (solute carrier family 6 member 6)
- SMAD6 (SMAD family member 6)
- SSX2IP (SSX family member 2 interacting protein)
- STC1 (stanniocalcin 1)
- STOM (stomatin)
- TNFAIP3 (TNF alpha induced protein 3)
- TNFRSF10A (TNF receptor superfamily member 10a)
- TNFRSF10B (TNF receptor superfamily member 10b)
- TNFRSF10C (TNF receptor superfamily member 10c)
- TNFRSF10D (TNF receptor superfamily member 10d)
- TNFRSF11B (TNF receptor superfamily member 11b)
- TNS3 (tensin 3)
- TOB1 (transducer of ERBB2, 1)
- TRAPPC12 (trafficking protein particle complex subunit 12)
- TRIB1 (tribbles pseudokinase 1)
- UCHL1 (ubiquitin C-terminal hydrolase L1)
- VCF1 (VCP nuclear cofactor family member 1)
- ZDHHC4 (zDHHC palmitoyltransferase 4)
- ZNF597 (zinc finger protein 597)
- ZNF704 (zinc finger protein 704)
